respiratory bronchiole
Homo sapiens, Harmonizome dataset TISSUES Text-mining Tissue Protein Expression Evidence Scores

The final branch of a bronchiole, communicating directly with the alveolar ducts, a subdivision of a terminal bronchiole, it has alveolar outcroppings and itself divides into several alveolar ducts. (BRENDA Tissue and Enzyme Source Ontology, BTO_0003222)

Set type: tissue
Association: protein-tissue associations from automated text-mining of biomedical literature
Measurement: association by text-mining

Genes (52):
MUCL3, ESCO2, SCGB1A1, LMO7, VPS4B, TAS2R38, PLCB2, MUC6, MUC4, GRP, MGST1, ELANE, PPP1R12A, SLC6A6, SORT1, GNAT3, NAT2, NDUFS4, TIMP4, NAT1, KRT14, GPR162, MMP7, MUC2, COL7A1,
VIPR1, MUC5B, BAG1, FPR1, OGG1, MUC1, ALPI, RBP1, LYZ, CHRNA4, CHGA, SFTPC, PAX7, PIDD1, NOS3, APAF1, AICDA, TGFB1, LGALS7, SERPINA1, HSPA8, MCM8, EPOR, GSTM2, MKI67,
TAC1, DNTT
